REPIN1 (replication initiator 1)
Homo sapiens, GTRD 20.06

Method: at least one ChIP-seq meta-cluster of the factor in the promoter, -1000 to +100 bp from the transcription start site

Bound genes (5):
- EMX2 (empty spiracles homeobox 2)
- FRA10AC1 (FRA10A associated CGG repeat 1)
- RGS7 (regulator of G protein signaling 7)
- SF3A3 (splicing factor 3a subunit 3)
- SMUG1 (single-strand-selective monofunctional uracil-DNA glycosylase 1)
